Organism: Macaca mulatta
Source: Gene Ontology annotations
Aspect: biological process
Evidence codes: IBA biological aspect of ancestor; IEA electronic annotation

Genes annotated directly (3):
- SLC25A16 (solute carrier family 25 member 16): involved in, IEA
- FEN1 (flap structure-specific endonuclease 1): involved in, IEA
- RNASEH1 (ribonuclease H1): involved in, IBA

GO term: DNA replication, removal of RNA primer
Removal of the Okazaki RNA primer from the lagging strand of replicating DNA, by a combination of the actions of DNA polymerase, DNA helicase and an endonuclease.
Identifier: GO:0043137
Synonyms: Okazaki initiator RNA removal
Parent terms: is a RNA catabolic process; part of DNA replication
